# single-stranded DNA helicase activity

Organism: Xenopus laevis
Source: Gene Ontology annotations
Aspect: molecular function
Evidence codes: ISS sequence or structural similarity

Catalysis of the reaction: ATP + H2O = ADP + phosphate, in the presence of single-stranded DNA; drives the unwinding of a DNA helix.

Genes annotated directly (1):
- dna2.S (DNA replication helicase/nuclease 2 S homeolog): enables, ISS

Further genes annotated to more specific terms (1):
- dhx9.L (DEAH-box helicase 9 L homeolog)

Identifier: GO:0017116
Synonyms: single-stranded DNA-dependent ATP-dependent DNA helicase activity; single-stranded DNA-dependent ATPase activity; ssDNA-dependent ATP-dependent DNA helicase activity; ssDNA-dependent ATPase activity
Parent terms: is a DNA helicase activity
Child terms with annotated genes: single-stranded 3'-5' DNA helicase activity (1)
